Set: EZH2 B cell hg19
Species: Homo sapiens
Database: Enrichr library ENCODE TF ChIP-seq 2015
Set type: target genes near binding peaks of a transcription factor in ChIP experiments
Resource: http://genome.ucsc.edu/ENCODE/downloads.html

Genes (1999):
A4GALT, AAK1, ABCA17P, ABCA3, ABCC3, ABCD3, ABCG4, ABHD12B, ABLIM2, ABTB2, ABTB3, ACE, ACHE, ACIN1, ACOXL, ACP7, ACSL6, ACTA1, ACTN1, ACTN2, ACVR2B, ACVRL1, ADAM11, ADAM21P1, ADAM23,
ADAM9, ADAMTS1, ADAMTS10, ADAMTS17, ADAMTS6, ADAMTS7, ADAMTS8, ADARB2, ADCY4, ADCY5, ADCY6, ADD2, ADGRA2, ADGRB2, ADGRE3, ADGRL1, ADIRF, ADM, ADM2, ADORA2A-AS1, ADORA2B, ADRA2A, ADRA2B, AEBP1, AFAP1,
AFAP1L1, AGAP11, AGAP3, AGRN, AHCY, AHNAK2, AJUBA, AK1, AK4, AKAIN1, AKAP12, ALDH1A3, ALG11, ALK, ALKBH3, ALOX15, ALOXE3, ALPL, ALX3, AMER2, AMN, ANGPTL4, ANK1, ANKRD13B, ANKRD18A,
ANKRD18B, ANKRD19P, ANKRD27, ANKRD29, ANKRD34B, ANKRD63, ANPEP, ANTXR1, AP3B2, AP3M2, APBB2, APC2, APCDD1, APLP1, APOE, APPBP2, AQP5, ARFGEF3, ARHGAP8, ARHGDIG, ARHGEF10, ARHGEF11, ARHGEF17, ARHGEF25, ARHGEF26,
ARHGEF26-AS1, ARHGEF3, ARHGEF37, ARHGEF40, ARHGEF7, ARID3A, ARID3C, ARIH1, ARK2C, ARL5C, ARL6IP1, ARPIN, ARPIN-AP3S2, ARTN, ARVCF, AS3MT, ASAP1, ASAP2, ASAP3, ASCL4, ASIC1, ASPHD1, ASPNAT, ASS1, ATCAY,
ATOH7, ATOH8, ATP10A, ATP10D, ATP12A, ATP1B1, ATP1B2, ATP6V1C2, ATP7B, ATP8A2, ATP8B1, ATP9A, ATRNL1, ATXN1, AXIN2, B3GAT2, B3GNT3, B3GNT4, B3GNT5, B3GNT9, B4GALNT1, B4GALNT2, B4GALNT3, B4GALNT4, BABAM1,
BACE1, BAGE, BAGE2, BAGE3, BAGE4, BAGE5, BAHCC1, BAHD1, BAIAP2L1, BAIAP3, BAMBI, BARX1, BATF3, BCAN, BCAR3, BCAT1, BCL11B, BEAN1, BEGAIN, BHLHA9, BHLHE22, BHLHE23, BHLHE41, BICDL2, BIK,
BIN1, BIVM, BLVRB, BMAL1, BMAL2, BMERB1, BMP6, BMPER, BMPR1A, BMPR1B, BMX, BNIP3, BOC, BRSK2, BSX, BTF3, BTN1A1, C10orf67, C11orf58, C11orf96, C14orf119, C14orf132, C19orf73, C1orf94, C1QL1,
C1QL3, C1QL4, C1QTNF1, C1QTNF12, C1QTNF2, C1QTNF4, C22orf23, C2CD2, C2CD3, C2CD4A, C2CD4C, C2orf72, C3orf52, C3orf70, C3orf80, C4orf36, C6orf132, C7orf57, C9orf50, CA4, CA7, CA8, CABCOCO1, CABP1, CABP7,
CACNA1A, CACNA1C, CACNA1D, CACNA1G, CACNA2D2, CACNB4, CACNG2, CACNG4, CACNG6, CADM3, CADM4, CALCA, CALCB, CALY, CAMK2N1, CAMK2N2, CAMKV, CAMSAP2, CAMSAP3, CAMTA1, CAP2, CARD10, CARD16, CARMIL1, CASC15,
CASKIN1, CASKIN2, CASR, CASZ1, CAV1, CAV2, CAVIN1, CBARP, CBS, CBX2, CBX6, CCDC106, CCDC184, CCDC39, CCDC40, CCDC85A, CCDC85C, CCKBR, CCN1, CCNI2, CCNJL, CCNP, CCR10, CCT6B, CD1C,
CD276, CD70, CD8A, CD9, CDC14B, CDC20B, CDC25A, CDC27, CDC42EP1, CDC50B, CDCA7, CDH1, CDH23, CDH3, CDK5R2, CDKN1C, CDO1, CDON, CDR2L, CDS1, CDX1, CEBPA, CELF3, CELF4, CELSR1,
CELSR3, CENPM, CENPV, CEP170B, CERCAM, CERS1, CFAP276, CFAP46, CFAP69, CFAP77, CGB7, CGNL1, CGREF1, CHAD, CHD5, CHD8, CHDH, CHGB, CHL1, CHMP4C, CHN1, CHN2, CHPF, CHRD, CHRDL2,
CHRNA3, CHRNA7, CHRNB1, CHST3, CHST6, CILP2, CITED1, CIZ1, CKB, CLDN11, CLDN3, CLDN7, CLEC4GP1, CLIC6, CLTCL1, CMTM2, CMTM3, CMTM4, CMTM8, CNN3, CNOT1, CNPY1, CNR1, CNTFR, CNTNAP1,
CNTNAP4, COCH, COL12A1, COL15A1, COL18A1, COL1A1, COL26A1, COL27A1, COL2A1, COL6A1, COL9A2, COL9A3, COLCA1, COLEC12, COMP, COPZ2, CORO2B, COX6B2, COX7A2, COXFA4L2, CPAMD8, CPE, CPEB1, CPLX1, CPNE2,
CPNE5, CPNE7, CPNE9, CPPED1, CPT1C, CPXM1, CRABP1, CRABP2, CRACR2B, CRAMP1, CRCT1, CREB3L1, CREG2, CRIP2, CRMA, CRTAC1, CRYBA2, CSF2RB, CSMD2, CSPG5, CST6, CTBP2, CTHRC1, CTIF, CUX2,
CWC15, CXADR, CYB5R2, CYFIP1, CYGB, CYLC2, CYP1A1, CYP1B1, CYP27B1, CYP2S1, CYP39A1, CYS1, DACT3, DBN1, DBNDD1, DBX1, DCAF11, DCAF12, DCBLD1, DCHS1, DDAH1, DDX25, DEGS2, DEPDC7, DGCR5,
DGKI, DGKZ, DHH, DHRS3, DIPK1B, DIRAS1, DISP3, DKK1, DKKL1, DLG3, DLG5, DLK2, DLL3, DLL4, DLX3, DMC1, DMXL2, DNAAF3, DNAH11, DNAH8, DNAJC6, DNASE1L2, DNM1, DNMT3B, DOC2A,
DOC2B, DOCK3, DOCK9, DOK1, DOLPP1, DPF1, DPF3, DPYSL2, DPYSL4, DPYSL5, DRAXIN, DRC5, DRD4, DSCAML1, DSP, DSTN, DTWD1, DTX3, DUOX2, DUOXA2, DUSP15, DUSP16, DUSP18, DUSP26, DUSP4,
DUSP8, DYRK3, E2F8, EBF2, EBF3, EBF4, ECRG4, EDARADD, EEF1A2, EFCAB13, EFCC1, EFNA1, EFNA2, EFNB3, EFR3B, EGFLAM, EGR1, EGR2, EGR4, EHD4, EIF3F, EIF4E1B, ELAPOR1, ELAVL3, ELFN2,
ELN, ELOVL2, ELOVL4, ELOVL7, EMID1, EML1, EML2, EML6, EMP2, EMX1, EMX2, EN1, ENDOV, ENO2, ENTPD2, EPB41L4A, EPB41L4A-DT, EPB41L4B, EPCIP-AS1, EPHA2, EPHA6, EPHB1, EPHB2, EPHB3, EPHB4,
EPHX3, EPN2, EPN3, EPO, EPOP, EPOR, EPS8L2, ERBB3, ERBB4, ERC2, ERG, ERICH5, ERRFI1, ERVMER34-1, ESAM, ESPN, ESRP1, ESRP2, ETNK2, ETNPPL, ETV4, ETV5, EVA1C, F13A1, F2R,
F3, FA2H, FADS1, FADS2, FADS6, FAIM, FAM110B, FAM110C, FAM120A2P, FAM131B, FAM131C, FAM163A, FAM169A, FAM171A1, FAM171A2, FAM201A, FAM227B, FAM78B, FAM81A, FARP1, FAT4, FAXC, FBLIM1, FBLN1, FBLN5,
FBLN7, FBXO27, FBXO39, FERMT2, FEZ1, FGD1, FGD3, FGD6, FGF11, FGF18, FGF19, FGF7, FGF9, FGFBP3, FIBCD1, FIGLA, FJX1, FKBP10, FKBP9, FLJ16779, FLJ22184, FLJ35946, FLJ43390, FLJ44511, FLNC,
FLRT2, FLT1, FLT3, FMNL2, FN1, FNDC1, FNDC3B, FNDC4, FOSL1, FOXA1, FOXA3, FOXB1, FOXC2, FOXD2, FOXE3, FOXH1, FOXI3, FOXJ1, FOXL2, FOXL2NB, FOXN4, FOXQ1, FRAS1, FREM3, FRMD5,
FRMD6-AS1, FSCN1, FSTL1, FSTL3, FSTL4, FUT2, FXYD6, FXYD6-FXYD2, FXYD7, FZD2, FZD4, FZD6, FZD7, FZD8, GABPB1, GABPB1-IT1, GABRD, GADD45G, GAL, GAL3ST4, GALNT16, GALNTL6, GALR1, GALR2, GAMT,
GAREM1, GAREM2, GAS2L1, GAS6, GATA5, GATA6, GBX1, GCGR, GCM2, GDAP1, GDF1, GDPD5, GET3, GFI1, GFI1B, GFPT2, GFRA2, GGN, GGTA1P, GIPC2, GIPR, GJA3, GJB2, GJB6, GJC1,
GJC3, GLB1L2, GLB1L3, GLDC, GLIS3, GLTPD2, GLUL, GNA11, GNA15, GNAL, GNAO1-AS1, GNAQ, GNAS-AS1, GNG13, GNG4, GOLM1, GOT1, GP1BB, GPC1, GPC4, GPR137B, GPR153, GPR161, GPR25, GPR4,
GPR62, GPRC5C, GRAMD2A, GRB7, GREM2, GRHL1, GRHL3, GRID1, GRIK3, GRIN1, GRIN2C, GRIN2D, GRIN3A, GRIN3B, GRM8, GRTP1, GRWD1, GSC2, GSK3B, GSTM3, GUCY2D, GXYLT2, GZMM, H1-0, H2AC25,
H2BC26, H3-3B, HABP4, HAND1, HAP1, HAPLN3, HAPLN4, HAS3, HBA1, HBA2, HBM, HBQ1, HCN2, HCRTR1, HDAC9, HECW1, HES1, HES2, HES3, HES4, HES5, HES6, HES7, HEY1, HEY2,
HFM1, HIC1, HID1, HLF, HLX, HMCES, HMGA2, HMGCS2, HNRNPLL, HNRNPR, HOMER2, HOMER3, HOTAIRM1, HOTTIP, HOXA1, HOXA13, HOXB8, HOXB9, HOXC10, HOXC12, HOXC13, HOXC4, HOXC5, HOXC6, HOXD1,
HOXD11, HOXD3, HOXD4, HPCAL4, HR, HRH3, HRK, HS3ST1, HS3ST2, HS3ST3B1, HS3ST6, HSD11B2, HSF4, HSPA12A, HSPA4L, HSPB6, HTR1B, HTR6, HTR7, HTRA1, HUNK, HYKK, HYMAI, ID1, IFT140,
IFTAP, IGDCC3, IGDCC4, IGF2-AS, IGF2BP1, IGF2BP2, IGFBP5, IGSF3, IHH, IL11, IL17C, IL17D, IL17RB, IL17RD, IL20RA, INA, INAVA, INHA, INHBB, INPP4B, INSM2, INSRR, IQSEC2, IRX4, ISM2,
ISOC1, ISYNA1, ITGA1, ITGA11, ITGA5, ITGA9, ITGB3, ITGB4, ITGB5, ITIH5, ITPKA, IZUMO1, JAG2, JARID2, JCAD, JHY, JPH1, JPH3, KANK2, KANK3, KATNB1, KCNA1, KCNA7, KCNB1, KCNC4,
KCNG3, KCNH1, KCNH2, KCNH3, KCNH4, KCNJ4, KCNJ5, KCNJ6, KCNK12, KCNK15, KCNK17, KCNK4, KCNK9, KCNMA1, KCNN1, KCNQ1DN, KCNQ3, KCNQ4, KCNS3, KCTD15, KCTD19, KCTD8, KDELR3, KDF1, KDM4A,
KDM4D, KIAA1614, KIAA1755, KIF18B, KIF1A, KIF26A, KIF26B, KIF5A, KIF5C, KIF7, KIFC3, KIRREL1, KIRREL2, KIT, KLC2, KLC3, KLF15, KLF4, KLF5, KLHL23, KLHL29, KLHL35, KLK10, KNDC1, KPNB1,
KREMEN1, KREMEN2, KRT10-AS1, KRT19, KRT8P41, L3MBTL1, LAG3, LAMA1, LAMA3, LAMA5, LAPTM4B, LARGE2, LARP6, LAYN, LBH, LBX2, LDLR, LDLRAD4, LEF1, LGALS13, LGR6, LHFPL2, LHX1, LHX2, LHX5,
LHX6, LHX9, LIF, LIN28A, LINC00273, LINC00475, LINC00526, LINC02381, LINC02897, LINC02909, LINGO1, LINGO3, LIPG, LKAAEAR1, LMAN1, LMF1, LMNA, LMO1, LMTK3, LMX1B, LOC100126784, LOC100128292, LOC100128640, LOC100128977, LOC100130148,
LOC100130275, LOC100130581, LOC100131176, LOC100131366, LOC100132111, LOC100190938, LOC100287616, LOC100287846, LOC100288974, LOC100294362, LOC100302401, LOC100506068, LOC100506071, LOC100506134, LOC100506343, LOC100506368, LOC100506394, LOC100506409, LOC100506451, LOC100506779, LOC100506783, LOC100506939, LOC100507050, LOC100507218, LOC100507421,
LOC113230, LOC143666, LOC145216, LOC148709, LOC151534, LOC157627, LOC253962, LOC255480, LOC284801, LOC285547, LOC338651, LOC339290, LOC339524, LOC344967, LOC375295, LOC388630, LOC401022, LOC401074, LOC440461, LOC440925, LOC63930, LOC641467, LOC641518, LOC644189, LOC644248,
LOC646214, LOC646862, LOC648809, LOC653486, LOC80054, LOC91149, LONRF2, LONRF3, LOX, LOXL1, LOXL2, LPL, LRAT, LRIG1, LRP2, LRP4, LRP5, LRP6, LRRC10B, LRRC2, LRRC26, LRRC28, LRRC32, LRRC36, LRRC4B,
LRRC71, LRRC73, LSR, LTBP1, LVRN, LYPD5, LYPD6, LZTS3, M1AP, MAB21L1, MACF1, MAD2L1, MAD2L2, MADCAM1, MAF, MAFA, MAFG, MAFG-AS1, MAK, MAML3, MAMLD1, MAN1C1, MAP6, MAP7, MAPK11,
MAPK12, MAPK4, MAPK8IP2, MAPT, MARCHF4, MARVELD3, MATK, MATN3, MB21D2, MCAM, MCF2L2, MCOLN2, MCOLN3, MDFI, MDGA1, MDK, MECOM, MED12L, MEGF11, MEGF8, MEIOC, MEIS3, MELTF, MERTK, MESTIT1,
METRN, METRNL, MEX3A, MEX3D, MFAP2, MFAP3L, MFSD11, MFSD2B, MGARP, MGAT3, MGAT5B, MIAT, MIR1-1HG, MIR10B, MIR124-1, MIR124-3, MIR1248, MIR129-2, MIR1304, MIR130B, MIR1469, MIR149, MIR152, MIR1908, MIR1915,
MIR1915HG, MIR193B, MIR194-1, MIR215, MIR22, MIR2276, MIR22HG, MIR301B, MIR3131, MIR3193, MIR31HG, MIR3621, MIR3648-1, MIR3650, MIR3667HG, MIR3687, MIR375, MIR3942, MIR4273, MIR4281, MIR4461, MIR4488, MIR4683, MIR4740, MIR4742,
MIR4764, MIR4785, MIR4787, MIR504, MIR628, MIR636, MIR663A, MIR9-1, MIR9-1HG, MIR9-3, MIR92B, MKI67, MLC1, MLNR, MLXIPL, MMP14, MMP15, MMP23B, MMP24, MMP25, MMP28, MMS19, MN1, MNX1, MNX1-AS1,
MOB3B, MOGAT3, MOXD1, MPND, MPP1, MPP2, MPP3, MPPED2, MPV17L2, MRPS33, MSANTD2, MSI1, MST1P2, MSX2P1, MT1A, MT1E, MT1G, MT1H, MT1M, MTARC2, MTFP1, MTUS1, MUC12, MYBL1, MYCL,
MYCN, MYCNOS, MYEF2, MYH14, MYO10, MYO1D, MYO1E, MYO5C, MYO6, MYOCD, MYOF, MYOM2, MYRIP, N4BP2, NACAD, NACC2, NAGS, NAT16, NCALD, NCAM1, NCAM2, NCKAP1, NCS1, NDRG2, NDRG4,
NDUFB6, NECTIN1, NECTIN2, NEDD4, NEFH, NEIL1, NEK5, NEO1, NES, NEURL1, NEUROG2, NEXMIF, NEXN, NFATC1, NFATC2, NFATC4, NFE2L3, NFIC, NFIL3, NFIX, NGDN, NHERF2, NHSL3, NICOL1, NID1,
NINL, NIPAL1, NKAIN2, NKAIN4, NKD1, NKX1-2, NKX2-6, NKX6-1, NKX6-2, NLGN1, NMNAT2, NMT2, NMU, NODAL, NOG, NOL3, NOL4L, NOS1AP, NOTCH3, NOTO, NOTUM, NOVA2, NOXO1, NPAS1, NPAS4,
NPB, NPBWR1, NPDC1, NPFFR1, NPPC, NPR1, NPR3, NPTX1, NPTXR, NPW, NPY, NPY1R, NR2E1, NR3C2, NRARP, NRAS, NRIP3, NRP1, NRP2, NT5C1A, NT5E, NTF3, NTN3, NTRK3, NUAK1,
NUDT12, NXN, NXPH3, OBSL1, OCLN, ODAM, OGFOD2, OLFM2, OLIG2, OLIG3, ONECUT2, OR56A4, OR5I1, OR7D2, OSBP2, OSBPL1A, OSBPL6, OSGIN1, OSR2, OTOP2, OTOP3, OVOL1, OVOL2, P2RX2, P2RY6,
P3H3, P3H4, P4HB, PACSIN3, PAK6-AS1, PALM, PALM3, PAM, PANX2, PAPLN, PAPSS2, PAQR4, PARD6G, PAXBP1, PBK, PCDH1, PCDHGC3, PCGF2, PCP4L1, PCSK1, PDE1B, PDE2A, PDE9A, PDGFB, PDGFRA,
PDLIM3, PDX1, PDZD4, PDZRN4, PEAR1, PELO, PFKP, PGAP1, PGAP4, PGBD1, PGCKA1, PGP, PHF21B, PHF24, PHLDA1, PHLDA2, PHOSPHO1, PHOX2A, PHPT1, PHRF1, PIANP, PICK1, PIF1, PIP4P1, PITPNM3,
PITX3, PKDCC, PKNOX2, PKP2, PLAAT3, PLAC9, PLAU, PLCD1, PLCL1, PLCXD1, PLD5, PLEKHA1, PLEKHA7, PLEKHD1, PLEKHG1, PLEKHG6, PLEKHH2, PLK2, PLLP, PLOD2, PLPP2, PLPPR3, PLXDC1, PLXNA2, PLXNA4,
PLXNB1, PLXNB2, PLXND1, PMEPA1, PNMA2, PNMT, PNPLA3, PNPO, PODXL, POGLUT2, POLR2F, POM121L2, POMC, POPDC1, POPDC1-AS1, POU2AF3, PPFIA3, PPM1E, PPM1N, PPME1, PPP1R13B, PPP1R14A, PPP1R14C, PPP1R1A, PPP1R1B,
PPP1R26, PPP1R36, PPP1R3E, PPP1R3G, PPP1R42, PPP2R2C, PPP4R3C, PRDM14, PRDX2, PRICKLE1, PRKAA2, PRKCG, PRKCZ, PRLR, PRMT8, PROSER2, PRR11, PRR15, PRR18, PRR35, PRR5, PRRT1, PRRT2, PRRX2, PRSS3,
PRSS33, PRSS35, PRTG, PSAT1, PSD2, PSD3, PSMC6, PTBP3, PTENP1, PTGDR, PTGER1, PTGIS, PTGR1, PTK2, PTK7, PTMS, PTPN13, PTPN21, PTPRE, PTPRF, PTPRG, PTPRK, PTPRN, PTPRU, PUS3,
PXDC1, PXMP4, PXN, PYDC1, PYGL, PYGO1, PYY, RAB11FIP3, RAB15, RAB37, RAB3B, RAB3C, RAB3IL1, RAC3, RAD51AP1, RAET1G, RAET1L, RAI14, RAMP2, RAP1GAP, RAPGEF4, RAPH1, RARRES2, RASAL2, RASD1,
RASD2, RASGRF2, RASIP1, RASL10A, RASL11B, RASSF5, RASSF8, RBFOX2, RBM20, RBM24, RBMS1, RBP7, RBPMS, RBPMS2, RCAN1, RCOR2, RDH10, RDH13, REEP1, RFX2, RFX4, RFX8, RGL3, RGMA, RGMB,
RGS17, RGS9BP, RHBDF1, RHBDL1, RHBDL3, RHBG, RHCG, RIC3, RIMS2, RIPPLY2, RIPPLY3, RNF126P1, RNF150, RNF152, RNF157, RNF175, RNF180, RNF182, RNF20, RNF207, RNPC3, ROCK1P1, ROR1, ROR2, RPL17,
RPL17-C18orf32, RPP25, RPRM, RPRML, RPS6KA2, RPSAP52, RRAD, RRAGD, RRM2, RSL24D1, RSPH6A, RSPO1, RSPO3, RTBDN, RTKN, RTN4RL1, RTN4RL2, RUMY4, RUNX1, RUSC2, RXRG, S1PR3, S1PR5, SACK1F, SALL2,
SALL3, SALL4, SAMD11, SAMD14, SAMM50, SAP30, SASH1, SCAMP5, SCARF2, SCD, SCG3, SCGB1C1, SCN1B, SCN4B, SCN5A, SCNN1G, SCRT2, SCT, SCUBE1, SCUBE2, SCUBE3, SDC1, SDC4, SDF2L1, SDHD,
SDK1, SDK2, SEC14L2, SEC31B, SELENOV, SELL, SEMA3F, SEMA4C, SEMA5B, SEMA7A, SEPTIN10, SEPTIN3, SEPTIN5, SEPTIN8, SEPTIN9, SERPINE2, SETBP1, SEZ6, SEZ6L, SFRP2, SFTA1P, SGK1, SGPP2, SH2D5, SH3BP4,
SH3PXD2B, SHANK3, SHB, SHC2, SHC3, SHC4, SHE, SHISA3, SHISA4, SHISA7, SIK1, SIM1, SIX1, SIX2, SIX5, SKA2, SKIDA1, SLC10A4, SLC12A5, SLC12A8, SLC16A10, SLC16A11, SLC16A2, SLC16A8, SLC16A9,
SLC1A3, SLC22A16, SLC22A17, SLC22A23, SLC25A27, SLC26A10P, SLC26A5, SLC26A8, SLC29A4, SLC2A14, SLC2A4, SLC30A3, SLC30A4, SLC32A1, SLC35D3, SLC35F1, SLC35G2, SLC38A3, SLC44A3, SLC47A1, SLC4A11, SLC4A4, SLC5A5, SLC60A1, SLC6A20,
SLC6A3, SLC6A4, SLC6A9, SLC7A10, SLC8A2, SLC9A3, SLC9A3-OT1, SLC9A5, SLCO3A1, SLCO4A1, SLFN11, SLITRK5, SMAD6, SMIM3, SMO, SMOX, SMTNL2, SNAI2, SNCA, SNCAIP, SNCB, SNORA18, SNORA19, SNORA4, SNORA40,
SNORA63, SNORA81, SNORD114-4, SNORD114-5, SNORD127, SNORD20, SNORD58A, SNORD58B, SNTG2, SNX16, SNX25, SOBP, SOCS3, SORBS3, SORT1, SOS2, SOWAHA, SOWAHB, SOWAHC, SOX12, SOX13, SOX18, SOX2, SOX5, SOX7,
SOX8, SP5, SP8, SPATA13, SPATA6L, SPHK1, SPINK2, SPIRE1, SPNS2, SPOCK2, SPON1, SPR, SPRED1, SPRED3, SPRY4, SPRYD7, SPTBN4, SPTSSB, SRCIN1, SRGAP1, SRSF2, SSBP3, SSBP4, SSTR2, ST13,
ST6GALNAC2, ST8SIA5, ST8SIA6, STAC2, STC2, STEAP2, STK33, STMN3, STRIP2, STUM, STX1A, STXBP1, STXBP5L, SULF2, SUSD4, SV2C, SYCP2L, SYDE1, SYDE2, SYMPK, SYN2, SYNC, SYNGR3, SYPL2, SYT12,
SYT13, SYT16, SYT17, SYT2, SYT3, SYT5, SYT6, SYT7, TACR1, TAFA2, TAFA5, TAL1, TANC1, TBC1D10B, TBC1D16, TBC1D3, TBC1D30, TBC1D3F, TBC1D4, TBX21, TBX3, TBX4, TBX5, TBXT, TCEA3,
TCF15, TCF24, TCF7, TCF7L1, TCF7L2, TCFL5, TCP11, TDRD10, TDRD7, TDRKH, TEAD2, TEAD3, TEAD4, TEDC1, TEKT1, TEKT2, TENT5B, TET1, TFAP2A, TFAP2C, TGFA, THBS4, THSD1, TIAM1, TIGD2,
TIMM8B, TIMP3, TINCR, TJP1, TLCD2, TLCD3A, TLCD3B, TLCD4-RWDD3, TLCD5, TLE1, TLX2, TLX3, TM2D2, TM2D3, TMCC3, TMCO1, TMCO5A, TMEFF1, TMEFF2, TMEM121, TMEM121B, TMEM130, TMEM132A, TMEM132E, TMEM132E-DT,
TMEM145, TMEM150C, TMEM151A, TMEM151B, TMEM158, TMEM163, TMEM176A, TMEM176B, TMEM181, TMEM198, TMEM200B, TMEM200C, TMEM209, TMEM216, TMEM221, TMEM235, TMEM240, TMEM253, TMEM255A, TMEM255B, TMEM266, TMEM37, TMEM54, TMEM62, TMEM74B,
TMEM98, TMOD1, TNFRSF10C, TNFRSF11A, TNFRSF1A, TNFRSF21, TNFRSF8, TNFSF9, TNK1, TNNI3, TNRC18, TOX2, TP73, TPBG, TPM2, TPPP3, TPRA1, TPTEP1, TRABD, TRABD2A, TRH, TRIM17, TRIM2, TRIM36, TRIM47,
TRIM67, TRIM7, TRIM71, TRIM9, TRMO, TRNP1, TRPC1, TRPM4, TRPM6, TSC22D1, TSKU, TSPAN12, TSPAN6, TSPAN9, TSPEAR, TTBK1, TTC23, TTC28, TTC39B, TTC9B, TTLL6, TTLL9, TTYH1, TUBA8, TUBB4A,
TUBB6, TYMS, TYMSOS, TYRO3, UACA, UBALD2, UBE2I, UBE2QL1, UBR1, UBTD1, UCHL3, UCN, UCP1, UFSP1, ULBP1, UNC13A, UNC13B, UNC5B, UPB1, USH1G, USP38, UST, UTF1, VAT1L, VAX2,
VDR, VENTX, VGF, VMO1, VSTM2B, VSTM2L, VSX1, VTRNA2-1, VWA1, VWA5B2, WBP1, WDFY3, WDFY3-AS2, WDR35, WDR86, WFDC2, WIPF3, WNK2, WNT10B, WNT11, WNT3, WNT4, WNT6, WNT7A, WNT9A,
WNT9B, WT1, WT1-AS, WTIP, WWC2, WWC2-AS2, WWTR1-AS1, XPNPEP3, YBX2, YDJC, YES1, YPEL4, ZAR1, ZBTB21, ZBTB8A, ZBTB8B, ZC3H12C, ZCCHC12, ZFPM1, ZFR2, ZFTA, ZFYVE9, ZIC3, ZNF226, ZNF280B,
ZNF334, ZNF365, ZNF419, ZNF484, ZNF503, ZNF503-AS1, ZNF503-AS2, ZNF516, ZNF521, ZNF528, ZNF595, ZNF629, ZNF663P, ZNF703, ZNF718, ZNF77, ZNF780A, ZNF821, ZNF830, ZNRF1, ZNRF3, ZP2, ZSWIM5, ZYG11A
